RIC8A (Homo sapiens): relations recorded in curated interaction databases

RIC8A interacts with ACTR10 (IntAct/BioGRID) [PMID 28514442]; ACTR1A (IntAct/BioGRID) [PMID 28514442]; ACTR1B (IntAct/BioGRID) [PMID 28514442]; ANG (IntAct) [PMID 28777577]; ANLN (BioGRID) [PMID 31586073]; APEX1 (BioGRID) [PMID 22863883, 28986522]; ARFGAP1 (IntAct/BioGRID) [PMID 28514442]; ATP1A4 (IntAct/BioGRID) [PMID 32296183]; AURKB (BioGRID) [PMID 31586073]; BRD1 (BioGRID) [PMID 31753913]; CFTR (IntAct) [PMID 36012204]; CIT (BioGRID) [PMID 31586073]; CLEC16A (BioGRID) [PMID 36538041]; DCTN1 (IntAct/BioGRID) [PMID 28514442]; DCTN2 (IntAct/BioGRID) [PMID 28514442]; DCTN3 (IntAct/BioGRID) [PMID 28514442]; DCTN4 (IntAct/BioGRID) [PMID 28514442]; DCTN5 (IntAct/BioGRID) [PMID 28514442]; DCTN6 (IntAct/BioGRID) [PMID 28514442]; DPP7 (BioGRID) [PMID 22863883]; ECT2 (BioGRID) [PMID 31586073]; EFEMP1 (IntAct/BioGRID) [PMID 25416956, 29892012, 31515488]; EP300 (BioGRID) [PMID 33742100]; EZR (BioGRID) [PMID 22863883]; FBXW7 (BioGRID) [PMID 33658012].
RIC8A interacts with GNA11 (BioGRID) [PMID 33961781]; GNA12 (BioGRID) [PMID 33961781]; GNA13 (BioGRID/HPRD) [PMID 12509430, 33961781]; GNAI1 (IntAct/BioGRID/HPRD) [PMID 12509430, 21988832, 26186194, 28514442, 33961781]; GNAI2 (IntAct/BioGRID/HPRD) [PMID 12509430, 26186194, 28514442, 33961781]; GNAI3 (IntAct/BioGRID/HPRD) [PMID 12509430, 26186194, 28514442, 33961781]; GNAO1 (BioGRID/HPRD) [PMID 12509430, 33961781]; GNAQ (BioGRID/HPRD) [PMID 12509430, 12652642, 16629901, 33961781]; GNAS (HPRD) [PMID 12652642]; GNAZ (BioGRID) [PMID 33961781]; HBA1 (BioGRID) [PMID 33961781]; HBA2 (BioGRID) [PMID 33961781]; HBB (BioGRID) [PMID 33961781]; HERC2 (BioGRID) [PMID 25476789]; KIF14 (BioGRID) [PMID 31586073]; LAMP2 (IntAct) [PMID 32814053]; LMBR1L (BioGRID) [PMID 31073040]; LRRK2 (IntAct) [PMID 31046837]; MAPK8IP3 (IntAct/BioGRID/HPRD) [PMID 16169070]; MC1R (BioGRID) [PMID 22863883]; MID1 (BioGRID) [PMID 34039624]; MKI67 (IntAct/BioGRID) [PMID 26949251]; MTCH1 (IntAct/BioGRID) [PMID 28514442]; MYC (BioGRID) [PMID 29467282, 35013218]; MYCN (BioGRID) [PMID 35013218].
RIC8A interacts with NECAB2 (IntAct/BioGRID) [PMID 25416956]; NTRK1 (BioGRID) [PMID 25921289]; NUTM1 (IntAct/BioGRID) [PMID 25416956, 29892012]; OGT (BioGRID) [PMID 32994395]; PACSIN2 (IntAct/BioGRID) [PMID 32296183]; PAPSS2 (BioGRID) [PMID 22863883]; PARP1 (BioGRID) [PMID 35013556]; PDE4B (BioGRID) [PMID 34039624]; PLCG1 (BioGRID) [PMID 22863883]; PLEKHA4 (BioGRID) [PMID 31091453]; PRC1 (BioGRID) [PMID 31586073]; PRKN (BioGRID) [PMID 35256949, 35509820]; PRNP (BioGRID) [PMID 36543142]; PYGB (BioGRID) [PMID 22863883]; RABAC1 (IntAct/BioGRID) [PMID 25416956, 29892012]; RMDN3 (BioGRID) [PMID 33961781]; RPL38 (BioGRID) [PMID 22863883]; SARNP (BioGRID) [PMID 22863883]; SDCBP (IntAct/BioGRID) [PMID 25416956, 29892012]; SH3GLB1 (IntAct/BioGRID) [PMID 32296183, 32814053]; SKIC8 (BioGRID) [PMID 22863883]; SLC2A13 (IntAct/BioGRID) [PMID 32296183]; SNCA (BioGRID) [PMID 36634849]; SPAG5 (IntAct/BioGRID) [PMID 28514442]; STIP1 (BioGRID) [PMID 33239621].
RIC8A interacts with STK11 (IntAct/BioGRID) [PMID 34591612]; TERF1 (IntAct/BioGRID/HPRD) [PMID 16169070]; TIPARP (BioGRID) [PMID 35439318]; TOP3B (BioGRID) [PMID 35748872]; TRIM28 (BioGRID) [PMID 29955894]; TRIM67 (BioGRID) [PMID 36215168]; TUBB2A (IntAct/BioGRID) [PMID 16169070]; UBA1 (BioGRID) [PMID 22863883]; UBQLN1 (IntAct/BioGRID/HPRD) [PMID 16189514, 16713569, 21516116, 25416956, 29892012]; UBQLN4 (IntAct/BioGRID/HPRD) [PMID 16713569]; VAPB (BioGRID) [PMID 33961781]; XPO1 (BioGRID) [PMID 21988832]; ZDHHC17 (IntAct/BioGRID) [PMID 24705354]; ZNF585B (IntAct/BioGRID/HPRD) [PMID 16169070].